# protein binding (part 5 of 15)

Organism: Arabidopsis thaliana
Source: Gene Ontology annotations
Aspect: molecular function
Further genes annotated only to more specific terms: 1285
Evidence codes: IDA direct assay; IPI physical interaction

Binding to a protein.

Genes annotated directly, continued:
- AT5G16590: enables, IPI with AT1G63430 PMID:29320478; IPI with AT1G49100 PMID:29320478; IPI with TMK1 PMID:29320478; IPI with AT3G57830 PMID:29320478
- ECT2: enables, IPI with CIPK1 PMID:16113215; IPI with ECT4, ECT3 PMID:37122016
- FLS2: enables, IPI with BIK1; IPI with BAK1 PMID:17625569; IPI with BAK1 PMID:17626179; IPI with UniProtKB:Q87Y16 PMID:18158241; 31 more
- AT2G16250: enables, IPI with PSKR2 (occurs in nuclear membrane) PMID:24833385; IPI with AT1G49100 PMID:29320478; IPI with PSKR2 (occurs in nuclear membrane) PMID:30806640
- IDD14: enables, IPI with SGR5 PMID:28650476; IPI with AFO PMID:28650476; IPI with BBX26 PMID:28650476; IPI with INO PMID:28650476; 2 more
- AT3G03060: enables, IPI with SHOT1 PMID:34482561
- MPK11: enables, IPI with MEK1 PMID:19513235; IPI with MKK2 PMID:19513235; IPI with AIP3 PMID:32612234
- AT1G68240 (basic helix-loop-helix (bHLH) DNA-binding superfamily protein): enables, IPI with PIL1 PMID:28650476; IPI with RHD6 PMID:28650476; IPI with bHLH121 PMID:28650476; IPI with HEC3 PMID:28650476
- AT1G78310: enables, IPI with WRKY8 PMID:23451802
- AT3G18430: enables, IPI with HSL1 PMID:32612234
- MOS14: enables, IPI with SR34 PMID:21738492; IPI with RSZ21 PMID:21738492; IPI with RAN-1 PMID:21738492; IPI with RS2Z33 PMID:21738492; 2 more
- HSP17.4: enables, IPI with AKR2 PMID:21730198
- LBD27: enables, IPI with TGA1 PMID:28650476
- TRX z: enables, IPI with FLN2 (occurs in chloroplast nucleoid) PMID:20511297; IPI with FLN1 (occurs in chloroplast nucleoid) PMID:20511297; IPI with MRL7 PMID:24132784
- AT2G22370: enables, IPI with ABI4 PMID:24451981; IPI with YY1 PMID:24451981; IPI with SUF4 PMID:24451981; IPI with AT2G28230 PMID:28441405; 1 more
- SUE4: enables, IPI with PIN1 PMID:36226797
- TGA6: enables, IPI with NPR1 PMID:10659709; IPI with NPR1 PMID:15634206; IPI with TGA10 PMID:16731568; IPI with TGA9 PMID:16731568; 10 more
- CIPK9: enables, IPI with MYB70 PMID:21798944; IPI with BRX PMID:21798944; IPI with CBL9 PMID:21798944; IPI with CBL3 PMID:23109687; 5 more
- ABCG16: enables, IPI with AT4G11380, AT4G23460 PMID:35766888
- NRPB6B: enables, IPI with TIFY8 PMID:32612234; IPI with MYB13 PMID:32612234
- SMP2: enables, IPI with PHYB PMID:35222493; IPI with AT5G53800 PMID:38879536
- CDG1: enables, IPI with BRI1 PMID:21855796; IPI with BSL1 PMID:21855796; IPI with BSU1 PMID:21855796
- BBX19: enables, IPI with ELF3 PMID:25841036; IPI with ELF3, COP1 PMID:25841036; IPI with AT2G46670 PMID:28650476; IPI with BBX12 PMID:28650476; 4 more
- emb1138: enables, IPI with AGO2 PMID:40000658; IPI with AGO2 (occurs in chloroplast envelope; occurs in endoplasmic reticulum) PMID:40000658
- AT1G10120: enables, IPI with CRY2 PMID:24130508
- SEC3A: enables, IPI with EXO70H1 PMID:21199889; IPI with AT1G18740 PMID:35249253
- PUB26 (plant U-box 26): enables, IPI with XLG3 PMID:29358080; IPI with BIK1 PMID:29358080; IPI with PBL1 PMID:29358080; IPI with AGB1 PMID:29358080; 1 more
- MYB72: enables, IPI with EIL3 PMID:18218967; IPI with IAA30 PMID:32612234; IPI with NAP1;1 PMID:32612234
- GH9C1: enables, IPI with KAI2 PMID:32612234
- AGL54: enables, IPI with AGL83 PMID:15805477; IPI with AGL83 PMID:28650476
- AT5G49060: enables, IPI with GRF2 PMID:19452453
- CHR5: enables, IPI with ASIL2 PMID:28650476
- ANX1: enables, IPI with RALFL4, AT2G21480, RALFL19, AT4G39110 PMID:29242234
- OBF5: enables, IPI with NPR1 PMID:10659709; IPI with UniProtKB:Q8L9W4 PMID:10662863; IPI with UniProtKB:Q8L9W4 PMID:12383081; IPI with NPR1 PMID:15634206; 15 more
- AT5G02530: enables, IPI with UAP56a PMID:23555998; IPI with UAP56b PMID:23555998
- AT3G06670 (binding protein): enables, IPI with HYL1 PMID:28586645
- AT5G01160: enables, IPI with EMB2016 PMID:28503769; IPI with EMB1691 PMID:28503769; IPI with AT2G35430 PMID:28650476
- emb2734 (ARM repeat superfamily protein): enables, IPI with HYL1 PMID:28348234; IPI with AT1G70600 PMID:32086364
- NPR3: enables, IPI with AHBP-1B PMID:17076807; IPI with TGA6 PMID:17076807; IPI with OBF5 PMID:17076807; IPI with TGA3 PMID:17076807; 23 more
- PRL1: enables, IPI with KIN10 PMID:10220464; IPI with KIN11 PMID:10220464; IPI with CDC5 PMID:17575050; IPI with DDB1A PMID:18223036; 3 more
- AT4G32760: enables, IPI with ELC-Like PMID:22639582; IPI with ELC PMID:22639582
- PR1: enables, IPI with PR1 PMID:37542077
- PLA2A: enables, IPI with CYCB2;2 PMID:32612234; IPI with AT5G41920 PMID:32612234
- TGA7: enables, IPI with NPR1 PMID:15634206; IPI with NPR4 PMID:15634206; IPI with TGA10 PMID:16731568; IPI with TGA9 PMID:16731568; 10 more
- PDF1.2: enables, IPI with NTL9 PMID:32612234; IPI with AT3G50910 PMID:32612234; IPI with NAC069 PMID:32612234
- LHCB5: enables, IPI with LHCB3 PMID:16551629
- MEE67: enables, IPI with TIM23-2, OEP16-3, AT5G27395 PMID:37105529
- AT4G29450: enables, IPI with AT1G72460 PMID:29320478; IPI with AT3G08680 PMID:29320478; IPI with AT3G02880 PMID:29320478; IPI with AT1G68400 PMID:29320478; 1 more
- UBL5: enables, IPI with AT3G45180, AT3G45180 PMID:31730612
- RBOHD: enables, IPI with BIK1 PMID:24629339; IPI with FLS2 PMID:24629339; IPI with AT5G35580 PMID:26432875; IPI with AT3G03270 PMID:27251529; 1 more
- AT1G08180: enables, IPI with CYCD2;1 PMID:17098811; IPI with IMPA-1 PMID:20706207; IPI with CDKB1;1 PMID:20706207; IPI with IMPA-2 PMID:20706207
- PIP2;5: enables, IPI with PIP1C (occurs in nuclear membrane) PMID:21798944; IPI with PIP1;4 (occurs in nuclear membrane) PMID:21798944; IPI with PIP1C (occurs in nuclear membrane) PMID:24833385; IPI with PIP1;4 (occurs in nuclear membrane) PMID:24833385
- SPT42: enables, IPI with RGL3 PMID:32612234
- MAPKKK17: enables, IPI with MKK3 PMID:25720833
- KELP: enables, IPI with KIWI PMID:28650476; IPI with KIWI PMID:9681033
- PDLP7: enables, IPI with BG_PPAP PMID:38735789
- PEX14: enables, IPI with PEX5 PMID:11978862; IPI with PEX5 PMID:24879895
- ANAC026: enables, IPI with NAC083 PMID:20388856
- PORB: enables, IPI with CDF1 PMID:24151298; IPI with AT1G78915 PMID:38070484
- DCL1: enables, IPI with HYL1 PMID:15821876; IPI with DRB5 PMID:15821876; IPI with DRB2 PMID:15821876; IPI with HYL1 PMID:16428603; 2 more
- U2AF35B: enables, IPI with AT4G00870 PMID:28650476
- HAT3.1: enables, IPI with MBD02 PMID:21798944; IPI with MBD02 PMID:28650476
- SGR5: enables, IPI with ARIA PMID:28650476; IPI with AT4G03250 PMID:28650476; IPI with CRC PMID:28650476; IPI with IDD14 PMID:28650476
- AT4G08850: enables, IPI with AT4G08850 PMID:26863186; IPI with UniProtKB:C0LGU7 PMID:26863186; IPI with LURE1.2 PMID:26863186; IPI with AT5G44585 PMID:33514716; 3 more
- PSBR: enables, IPI with NLM1 PMID:21798944
- TCP4: enables, IPI with SOB3 PMID:24218605; IPI with ESC PMID:24218605; IPI with CPSF30 PMID:28650476; IPI with AT4G37180 PMID:28650476; 50 more
- CAL: enables, IPI with AGL20 PMID:11439126; IPI with AGL20 PMID:15805477
- NF-YC8: enables, IPI with NF-YB4 PMID:28650476; IPI with BBX12 PMID:28650476; IPI with NF-YB3 PMID:28650476; IPI with BBX9 PMID:28650476; 22 more
- RABA1c: enables, IPI with CRK2 (occurs in nuclear membrane) PMID:24833385
- NAC076 (NAC domain containing protein 76): enables, IPI with VND7 PMID:18445131
- AT3G53590: enables, IPI with FLS2 PMID:29320478; IPI with NIK1 PMID:29320478; IPI with PRK4 PMID:29320478; IPI with RLK902 PMID:29320478
- SHOT1: enables, IPI with AT2G18330, AT3G03060, AT4G36580, AT5G16930 PMID:34482561
- AT5G11930: enables, IPI with AHBP-1B PMID:22207719
- AT2G18220: enables, IPI with EDA25, AT1G79150, AT2G18220; IPI with EDA25 PMID:19734265; IPI with EDA25 PMID:30338215; IPI with AT1G79150 PMID:30338215; 1 more
- AT3G46110: enables, IPI with AN PMID:32004461
- AT5G37740: enables, IPI with PYR1 PMID:25465408; IPI with PYL4 PMID:25465408; IPI with PYL6 PMID:25465408; IPI with PYL1 PMID:25465408; 3 more
- GSO2: enables, IPI with AT4G34600 PMID:28104889; IPI with AT2G16385 PMID:28104889
- AT1G16690 (Enhancer of polycomb-like transcription factor protein): enables, IPI with HAM1 PMID:35022409
- CAM7: enables, IPI with BI1 PMID:17142482; IPI with AT2G26730 PMID:17360592; IPI with HSP81-2 PMID:17360592; IPI with psbA PMID:17360592; 13 more
- AT1G12460 (Leucine-rich repeat protein kinase family protein): enables, IPI with AT1G51790 PMID:29320478; IPI with AT5G01950 PMID:29320478; IPI with AT2G02780 PMID:29320478; IPI with AT2G28960 PMID:29320478; 2 more
- LKP2 (LOV KELCH protein 2): enables, IPI with CO, COL1 PMID:15937324; IPI with CDF3 PMID:16002617; IPI with CDF1 PMID:16002617; IPI with CDF2 PMID:16002617; 1 more
- AT1G23030: enables, IPI with AT3G02880, AT5G16590 PMID:33347703
- J3: enables, IPI with KAI2 PMID:32612234; IPI with HSP70 PMID:33991823
- UBC34: enables, IPI with PUB19 PMID:30193177
- SAUL1: enables, IPI with AAO3 PMID:19309463; IPI with AT5G03050 PMID:21798944; IPI with AT5G39520 PMID:31773253; IPI with AT5G03050 PMID:32612234; 1 more
- CYP78A9: enables, IPI with CAM7 PMID:17360592; IPI with CAM7 PMID:24833385
- HAI2: enables, IPI with AT3G54390 PMID:32612234; IPI with DOG1 PMID:32612234; IPI with NAC061 PMID:32612234; IPI with AT1G20910 PMID:32612234; 19 more
- BZS1: enables, IPI with COP1 PMID:22535582; IPI with HYH PMID:28650476; IPI with HY5 PMID:28650476
- CCS52A2: enables, IPI with HBT PMID:17944809; IPI with AT1G06590 PMID:20706207; IPI with AT1G31760 PMID:20706207; IPI with APC6 PMID:20706207; 22 more
- ATN1: enables, IPI with TGA3 PMID:32612234
- CRK2: enables, IPI with RABA1c (occurs in nuclear membrane) PMID:24833385; IPI with CALS1, RD28, PIP2E, PIP1;4 PMID:31118265; IPI with PIP1C PMID:32022936; IPI with CALS1 PMID:32022936; 12 more
- SIGF: enables, IPI with DG1 PMID:20626654; IPI with GAI PMID:21798944; IPI with GAI PMID:32612234
- MPB2C: enables, IPI with STM PMID:17965274
- UBC19: enables, IPI with AT5G63460 PMID:31102784; IPI with AT5G61670 PMID:34405771
- AT5G01380: enables, IPI with AT2G38250 PMID:15044016; IPI with WOX4 PMID:28650476; IPI with AGL79 PMID:28650476; IPI with ADA2A PMID:28650476
- RAP74: enables, IPI with CPL4 PMID:16905668; IPI with CPL3 PMID:16905668; IPI with MEE12 PMID:26462908
- MS5: enables, IPI with SMG7 PMID:35926014
- HAC5: enables, IPI with MED8, AT3G52860 PMID:33325122
- TCP20: enables, IPI with AT1G35560 PMID:22718775; IPI with TCP8 PMID:22718775; IPI with TCP15 PMID:22718775; IPI with AT1G72010 PMID:22718775; 4 more
- SCL28: enables, IPI with AT3G63400 (occurs in nuclear speck) PMID:15166240; IPI with SCL30 (occurs in nuclear speck) PMID:18674533; IPI with SCL30A PMID:18674533
- RR16: enables, IPI with UniProtKB:Q67XQ1 PMID:16965536; IPI with AHP3 PMID:16965536; IPI with AHP2 PMID:16965536; IPI with TCP15 PMID:32612234
- AT2G34150: enables, IPI with BRK1 PMID:15534215; IPI with SPK1 PMID:17267444; IPI with BRK1 PMID:17267444
- PK1: enables, IPI with E2F1 PMID:20683442; IPI with RBR1 PMID:20683442; IPI with EIF3C PMID:23524850; IPI with TIF3H1 PMID:23524850; 2 more
- CEN2: enables, IPI with TON1B PMID:18757558; IPI with TON1A PMID:18757558
- AT5G20200: enables, IPI with RAE1, NUP1, AT4G11790 PMID:28071978; IPI with AT4G11790 PMID:41206590
- DAF1: enables, IPI with SK3 PMID:23166809; IPI with MYB5 PMID:33098089
- CNGC15: enables, IPI with NRT1.1 PMID:33601051
- AT5G37380: enables, IPI with AT1G54850, AT1G76440, MBD5, MBD6 PMID:34083448; IPI with AT1G54850 PMID:37662299; IPI with AT1G76440 PMID:37662299; IPI with MBD5 PMID:37662299; 1 more
- HB26: enables, IPI with ZFHD1 PMID:16428600
- RIC7: enables, IPI with ROP1 PMID:11752391
- AT3G60320: enables, IPI with NLP7 PMID:26744214
- PDE312: enables, IPI with PTAC7 PMID:23082802
- CYCA3;1 (Cyclin A3;1): enables, IPI with AT1G55890 PMID:20706207; IPI with MLP28 PMID:20706207; IPI with AT2G05830 PMID:20706207; IPI with ELF8 PMID:20706207; 8 more
- RRS1: enables, IPI with UniProtKB:Q52432 PMID:24744375; IPI with UniProtKB:Q8Y125 PMID:24744375; IPI with RPS4 PMID:24744375
- RAC10: enables, IPI with ROPGEF4 PMID:22500990; IPI with ROPGEF1 PMID:22500990; IPI with ROPGEF4 PMID:22908257; IPI with ROPGEF1 PMID:22908257; 3 more
- PAB8 (poly(A) binding protein 8): enables, IPI with ERD15 PMID:22118612
- LAF1: enables, IPI with COP1 (occurs in nucleus) PMID:12827204; IPI with HFR1 (occurs in nucleus) PMID:17699755; IPI with FHL PMID:19482971; IPI with FHY1 PMID:19482971
- TCP24: enables, IPI with ABAP1 PMID:18818695
- AT1G79600: enables, IPI with ACDO1 PMID:23673981; IPI with AT3G27110 PMID:27895226
- AT1G15130: enables, IPI with SNF7.2 PMID:22639582; IPI with SNF7.1 PMID:22639582; IPI with UniProtKB:Q5PNU3 PMID:26324913; IPI with SNF7.2, SNF7.1 PMID:26342016; 5 more
- AT1G49590: enables, IPI with EMB2770 PMID:23524848; IPI with emb1220 PMID:25684655; IPI with AT1G14650 PMID:40344190
- HSL2 (HAESA-like 2): enables, IPI with ER PMID:29320478; IPI with SERK5 PMID:29320478; IPI with SARK PMID:29320478; IPI with BAK1 PMID:29320478; 3 more
- AGL13: enables, IPI with AG PMID:24164574
- AT3G17800 (alanine-tRNA ligase, putative (DUF760)): enables, IPI with CLPC1 PMID:35065075
- SAC51: enables, IPI with LHW PMID:40963835
- YLS8: enables, IPI with TIFY8 PMID:32612234
- AT4G18060: enables, IPI with AT4G34660 PMID:28584166; IPI with TIFY8 PMID:32612234
- MAPKKK20: enables, IPI with CAM6 PMID:17360592; IPI with CAM9 PMID:17360592; IPI with MKK5 PMID:27913741; IPI with MPK18 PMID:28848569; 2 more
- CAB2: enables, IPI with GDC1 PMID:21505433
- NIT1: enables, IPI with THM1, NIT3, ATHM2 PMID:25293756; IPI with AT4G26630 PMID:25387881
- AFB3 (auxin signaling F-box 3): enables, IPI with TCP14 PMID:32612234; IPI with TCP15 PMID:32612234; IPI with AT1G35560 PMID:32612234
- GIS: enables, IPI with RFI2 PMID:28650476; IPI with TCP4 PMID:28650476
- AT3G56520: enables, IPI with MYB94 PMID:28650476
- AT1G76440: enables, IPI with MBD5, MBD6 PMID:37662299; IPI with AT5G37380 PMID:37662299
- KIN10 (SNF1 kinase homolog 10): enables, IPI with PRL1 PMID:10220464; IPI with SNF4 PMID:10929106; IPI with PAD1 PMID:11387208; IPI with AT4G16360 PMID:11522840; 51 more
- PSBO1: enables, IPI with UniProtKB:P0AA25 (occurs in chloroplast thylakoid lumen) PMID:20049866; IPI with LTO1 PMID:22209765; IPI with AT2G25625 PMID:25538186
- FC1: enables, IPI with GRF2 PMID:19452453
- CO (B-box type zinc finger protein with CCT domain-containing protein): enables, IPI with NF-YC9 PMID:17138697; IPI with NF-YB1 (occurs in nucleus) PMID:17138697; IPI with NF-YC1 (occurs in nucleus) PMID:17138697; IPI with COP1 (occurs in nuclear speck) PMID:18296627; 15 more
- XCP1: enables, IPI with PR1 PMID:37542077; IPI with CYSB PMID:37820743
- WRKY18: enables, IPI with WRKY40 (occurs in nucleus) PMID:16603654; IPI with WRKY60 PMID:16603654; IPI with WRKY40 (occurs in nucleus) PMID:18776063; IPI with GRF2 PMID:19452453; 4 more
- UBC30 (ubiquitin-conjugating enzyme 30): enables, IPI with RGLG3 PMID:27497447; IPI with RGLG4 PMID:27497447
- AT1G67580 (Protein kinase superfamily protein): enables, IPI with U2A' PMID:20706207; IPI with RSZ21 PMID:20706207; IPI with AT1G29220 PMID:20706207; IPI with AtRZ-1b PMID:20706207; 10 more
- AT1G29950: enables, IPI with AT5G50010 PMID:28650476; IPI with LHW PMID:40963835
- AT3G06530: enables, IPI with GRF2 PMID:19452453
- BNQ2: enables, IPI with HFR1 PMID:20305124; IPI with AT3G06590 PMID:21798944; IPI with AT3G06590 PMID:28650476
- CNX2 (cofactor of nitrate reductase and xanthine dehydrogenase 2): enables, IPI with RGL2 PMID:32612234
- RGF2: enables, IPI with AT4G26540 PMID:27001831; IPI with AT5G48940 PMID:27001831; IPI with AT3G24240 PMID:27001831
- TTR1: enables, IPI with GRF2 PMID:19452453; IPI with AT5G45060 PMID:25744164
- CYCB1;1 (CYCLIN B1;1): enables, IPI with CDKB2;2 PMID:20706207; IPI with CDKB2;1 PMID:20706207
- MYB3: enables, IPI with CPL1 PMID:18541146; IPI with BRX PMID:32612234
- APK4: enables, IPI with WRKY24 PMID:32612234
- MAC5A: enables, IPI with PCFS4 PMID:28650476; IPI with TCP15 PMID:28650476; IPI with PTF1 PMID:28650476
- AT5G16900: enables, IPI with AT5G63710 PMID:29320478
- LAP6: enables, IPI with DRL1 PMID:23632852; IPI with ACOS5 PMID:23632852
- EMB2820: enables, IPI with emb2191 PMID:25315605
- AT1G49050: enables, IPI with BAG6, AT3G59660 PMID:26739014
- COL9: enables, IPI with BZO2H3 PMID:28650476; IPI with BBX30 PMID:28650476
- CIP7: enables, IPI with COP1 PMID:9668129
- SNZ: enables, IPI with AT1G35560 PMID:32612234
- AT4G23740 (Leucine-rich repeat protein kinase family protein): enables, IPI with AT1G51790 PMID:29320478; IPI with AT1G63430 PMID:29320478; IPI with RHS16 PMID:29320478; IPI with TMK1 PMID:29320478; 3 more
- AT1G79020: enables, IPI with HAM1 PMID:35022409
- MKK6: enables, IPI with MPK12 PMID:19000167; IPI with MPK4 PMID:19513235; IPI with MPK6 PMID:19513235; IPI with MPK4 PMID:32612234; 1 more
- AT1G69840: enables, IPI with HK2 PMID:18642946
- JAZ12: enables, IPI with MYC2 PMID:19309455; IPI with JAZ1 PMID:20360743; IPI with NINJA PMID:20360743; IPI with UniProtKB:Q6VE93 PMID:24204266; 9 more
- AT2G32240 (early endosome antigen): enables, IPI with AT2G41160, AT3G56740 PMID:30606781
- AT1G78420: enables, IPI with DA1 PMID:24045020
- AGL81: enables, IPI with MEE14 PMID:26462908
- AT5G48990: enables, IPI with SKP1 PMID:11516153
- WRKY70: enables, IPI with WRKY30 PMID:22268143; IPI with NPR1 PMID:26269953; IPI with BIN2 PMID:28576847; IPI with BES1 PMID:28576847
- AT4G11380: enables, IPI with ABCG16 PMID:35766888; IPI with ABCG9 PMID:35766888
- FBA8: enables, IPI with TRX3 PMID:15352244; IPI with FBA4 PMID:21798944; IPI with FBA4 PMID:32612234
- AT2G41710: enables, IPI with SAP18 PMID:32612234; IPI with AT3G56900 PMID:32612234
- FRI: enables, IPI with GRF2 PMID:19452453
- FER: enables, IPI with ROP2 PMID:20876100; IPI with ROPGEF1 PMID:20876100; IPI with RALF1 PMID:24458638; IPI with LRE PMID:26052747; 8 more
- AT1G77770 (forkhead box protein, putative (DUF1644)): enables, IPI with HAC1 PMID:40591739
- AT4G30790: enables, IPI with AT5G66930 PMID:24563201; IPI with ATG8E PMID:24563201; IPI with UniProtKB:Q9SCK0 PMID:24563201
- AT5G65530: enables, IPI with ROP2, ARAC5, RAC3, RAC6 PMID:25487440
- SYTA: enables, IPI with AT2G16005 PMID:27044028; IPI with NTMC2T2.1 PMID:31869440
- AT5G49690: enables, IPI with MYB73 PMID:32612234
- LSP1: enables, IPI with LOX2 PMID:11117257; IPI with UniProtKB:Q03389 PMID:11117257; IPI with BTF3 PMID:15716105
- RTM1: enables, IPI with RTM3 PMID:20584941
- SYP21: enables, IPI with SGR4 (occurs in trans-Golgi network) PMID:10397763; IPI with SGR4 (occurs in trans-Golgi network) PMID:24556609
- MYB63: enables, IPI with NRB4 (occurs in nucleus) PMID:29341856
- AT4G38495: enables, IPI with ARP5 PMID:31418686
- CASP2: enables, IPI with CASP4 PMID:21593871; IPI with CASP1 PMID:21593871; IPI with CASP3 PMID:21593871
- SWEET4: enables, IPI with SWEET17 PMID:24027245; IPI with SWEET8 PMID:24027245
- AT2G03390: enables, IPI with HEMA1 PMID:26419670; IPI with CLPC1 PMID:26419670; IPI with AT1G68660 PMID:26419670; IPI with HSP93-III PMID:26419670; 1 more
- AT3G19120 (PIF / Ping-Pong family of plant transposase): enables, IPI with MYB73 PMID:32612234
- CB5-A: enables, IPI with FAH1 PMID:19054355; IPI with BI1 PMID:19054355; IPI with FAH2 PMID:19054355
- AT4G01395: enables, IPI with AT1G73430 PMID:27448097; IPI with AT4G24840 PMID:27448097
- CYP711A1 (cytochrome P450, family 711, subfamily A, polypeptide 1): enables, IPI with AT4G32360 PMID:35046016
- ALB3: enables, IPI with SCY1 (occurs in thylakoid membrane) PMID:12217076; IPI with CAO PMID:14517205; IPI with CPFTSY PMID:14517205; IPI with SCY1 (occurs in thylakoid membrane) PMID:15988575; 8 more
- AT1G67340: enables, IPI with MYB101 PMID:32612234
- AT3G08570: enables, IPI with SETH6 PMID:41296727
- AT1G06170: enables, IPI with MYB32 PMID:32612234
- AT1G09330: enables, IPI with AT2G18840 PMID:23832588; IPI with AT4G30260 PMID:23832588
- CBP20: enables, IPI with ABH1 (occurs in nucleus) PMID:19453442; IPI with ABH1 (occurs in nucleus) PMID:19453450
- LRE: enables, IPI with FER PMID:26052747; IPI with AT5G59700 PMID:31867824; IPI with HERK1 PMID:31867824
- ALF4: enables, IPI with TIFY8 PMID:21798944
- TRS120: enables, IPI with BIN2 PMID:37986925; IPI with TRS120 PMID:38558238; IPI with CLUB PMID:38558238
- BET9: enables, IPI with BT1 PMID:15316289; IPI with BT2 PMID:29363002
- OWL1: enables, IPI with HFR1 PMID:19808946
- DRH1: enables, IPI with SAR1 PMID:26775605
- EMB1270 (Pentatricopeptide repeat (PPR) superfamily protein): enables, IPI with CFM2 PMID:34427970
- AT2G43500: enables, IPI with KIN10 PMID:39307424; IPI with ABI5 PMID:40123384; IPI with ABI3 PMID:40123384
- EIF3A: enables, IPI with TIF3H1 PMID:15548739; IPI with AT5G61200 PMID:19745810
- ZFP3: enables, IPI with AFO PMID:28650476; IPI with RFI2 PMID:28650476
- AT1G49010: enables, IPI with INO PMID:28650476
- AT4G22730: enables, IPI with SRF7 PMID:29320478
- AT5G66540: enables, IPI with EMB2777 PMID:27792779
- BBX15: enables, IPI with NF-YC8 PMID:28650476
- UVH6: enables, IPI with GTF2H2 PMID:20706207; IPI with AT1G18340 PMID:20706207; IPI with AT1G55750 PMID:20706207; IPI with AT2G39130 PMID:20706207; 4 more
- AT3G11850: enables, IPI with MYB121 PMID:32612234
- RGF1: enables, IPI with AT4G26540 PMID:27001831; IPI with AT5G48940 PMID:27001831; IPI with AT3G24240 PMID:27001831; IPI with AT4G26540 PMID:27229311; 2 more
- AT2G26860: enables, IPI with SK4 PMID:23166809
- FRU (FER-like regulator of iron uptake): enables, IPI with bHLH39 PMID:18268542; IPI with bHLH38 PMID:18268542; IPI with EIL1 PMID:21586684; IPI with EIN3 PMID:21586684; 9 more
- PBG1: enables, IPI with TIFY8 PMID:32612234
- FYPP1: enables, IPI with TAP46 PMID:21216945; IPI with PIN1 PMID:22715043; IPI with EIR1 PMID:22715043; IPI with ABI5 PMID:23404889; 3 more
- psbB: enables, IPI with AT5G07020 PMID:25846821
- BAM2: enables, IPI with CLE26 PMID:20626648; IPI with CLE22 PMID:20626648; IPI with CLE18 PMID:20626648; IPI with CLE11 PMID:20626648; 9 more
- SK4: enables, IPI with EID1 (occurs in nucleus) PMID:16412087; IPI with EID1 (occurs in nucleus) PMID:21798944; IPI with IBR5 PMID:32612234; IPI with MAX2 PMID:32612234; 1 more
- MYB57: enables, IPI with JAZ1 PMID:21447791
- XCP2: enables, IPI with AT2G43120 PMID:24947605
- KNAT5: enables, IPI with BEL1 PMID:11701881; IPI with BEL10 PMID:15781858; IPI with BEL1 PMID:17873098; IPI with BEL10 PMID:28650476
- AT5G47790: enables, IPI with IAA19 PMID:32612234; IPI with IAA5 PMID:32612234; IPI with IAA6 PMID:32612234; IPI with IAA9 PMID:32612234; 3 more
- SRF5: enables, IPI with ERL2 PMID:29320478; IPI with SUB PMID:29320478; IPI with BAK1 PMID:29320478
- SEF: enables, IPI with PIE1 PMID:17142478; IPI with ARP6 (occurs in nucleus) PMID:17142478; IPI with SWC2 PMID:17470967; IPI with PIE1 PMID:17470967; 2 more
- ATXR6: enables, IPI with PCNA1 PMID:16771839
- IGMT1: enables, IPI with HOG1 PMID:27598402; IPI with ATB' GAMMA PMID:27598402; IPI with UniProtKB:Q8RW96 PMID:27598402
- CDKB1;1: enables, IPI with CKS1 PMID:11432958; IPI with CKS1 PMID:11449057; IPI with CKS1 PMID:17426018; IPI with CYCA2;3 PMID:19458112; 2 more
- CDF3: enables, IPI with FKF1 PMID:16002617; IPI with LKP2 PMID:16002617
- SPL14: enables, IPI with BBX26 PMID:28650476
- COP8: enables, IPI with COP13 (occurs in COP9 signalosome) PMID:11742986; IPI with COP9 PMID:11854419; IPI with FUS6 PMID:11854419; IPI with FUS5 PMID:11854419; 8 more
- BIGYIN: enables, IPI with ARC5 PMID:20179140
- SAMDC: enables, IPI with NCBI_gi:2982475 PMID:21245466
- RPP5: enables, IPI with RSH1 PMID:11846877; IPI with SNC1 PMID:30082764
- DL3 (dynamin-like 3): enables, IPI with GRF2 PMID:19452453; IPI with DL1 PMID:20231465; IPI with DL1 (occurs in plasma membrane) PMID:20231465
- LSD1: enables, IPI with BZO2H3 PMID:15469500; IPI with BZO2H1 PMID:16957775; IPI with ZIP10 PMID:16957775; IPI with MC1 PMID:21097903; 8 more
- GLR2.1 (glutamate receptor 2.1): enables, IPI with GRF2 PMID:19452453
- PLT2: enables, IPI with NAC020 PMID:21245844; IPI with AT5G26840 PMID:29352064
- MOS11: enables, IPI with UAP56a PMID:23555998; IPI with UAP56b PMID:23555998
- AT4G34600: enables, IPI with GSO1 PMID:28104889; IPI with GSO2 PMID:28104889
- NF-YA4: enables, IPI with NF-YB3 PMID:21798944; IPI with CPSF30 PMID:28650476; IPI with NF-YB3 PMID:28650476; IPI with TCP9 PMID:28650476; 2 more
- EMF1: enables, IPI with MSI1 PMID:18281509
- AT5G47480: enables, IPI with AT2G41980 PMID:32753431
- AT2G04620: enables, IPI with AT3G12100 PMID:25732056
- EMS1: enables, IPI with TPD1 PMID:18250314; IPI with SERK2 PMID:27920157; IPI with SERK1 PMID:27920157; IPI with AT1G64210 PMID:29320478
- SPY: enables, IPI with GI PMID:15155885; IPI with PRR5 PMID:31899321; IPI with CPN20 PMID:34712252
- AT3G06460: enables, IPI with CB5-B PMID:30604175
- AT3G08880: enables, IPI with AT1G61000 PMID:29356153; IPI with AT3G48210 PMID:29356153; IPI with AT3G54630 PMID:29356153
- COP13: enables, IPI with CSN6A (occurs in COP9 signalosome) PMID:11701877; IPI with COP9 (occurs in COP9 signalosome) PMID:11742986; IPI with COP8 (occurs in COP9 signalosome) PMID:11742986; IPI with COP9 (occurs in COP9 signalosome) PMID:12615944; 9 more
- MSI3 (Transducin family protein / WD-40 repeat family protein): enables, IPI with DDB1A PMID:18223036; IPI with DDB1B PMID:18223036
- AT1G25320 (Leucine-rich repeat protein kinase family protein): enables, IPI with AT1G51820 PMID:29320478; IPI with AT2G02780 PMID:29320478; IPI with AT2G28960 PMID:29320478; IPI with AT2G37050 PMID:29320478; 6 more
- VAR3: enables, IPI with NCED4 PMID:15340011; IPI with AT3G20930 PMID:25768119; IPI with CRR28 PMID:25768119; IPI with OTP82 PMID:25768119; 2 more
- RPL: enables, IPI with KNAT1 (occurs in nucleus) PMID:12897247; IPI with STM (occurs in nucleus) PMID:12897247; IPI with KNAT1 (occurs in nucleus) PMID:15019989; IPI with STM (occurs in nucleus) PMID:15019989; 13 more
- SUN1: enables, IPI with SUN2 PMID:19807882; IPI with SUN1 PMID:19807882; IPI with WIP1 PMID:22270916; IPI with WIP3 PMID:22270916; 15 more
- CUL1: enables, IPI with IAA7 PMID:11713520; IPI with COI1 PMID:12172031; IPI with RBX1 PMID:12215511; IPI with RBX1 PMID:12381738; 21 more
- AT5G63930: enables, IPI with LRR XI-23 PMID:29320478
- ENP: enables, IPI with PID PMID:33705718; IPI with EIR1 PMID:33705718
- AT1G74250: enables, IPI with AT4G31420 PMID:24038679; IPI with FZF PMID:24603461
- AT4G36860: enables, IPI with TCP15, TCP14 PMID:25757472; IPI with TCP14 PMID:25757472; IPI with TCP15 PMID:25757472
- COR27: enables, IPI with MYB73 PMID:32612234; IPI with COP1 PMID:32769132; IPI with HY5 PMID:32769132
- Hsp70-2: enables, IPI with GRF2 PMID:19452453
- GRP-3: enables, IPI with WAK1 PMID:11335717
- TAF15b: enables, IPI with CPL1 PMID:39293741
- SYP41: enables, IPI with VPS45 PMID:10888666; IPI with SYP61 PMID:15919093; IPI with ATYKT62 PMID:15919093; IPI with VTI1B PMID:15919093; 3 more
- PP2A-2: enables, IPI with HDA14 PMID:22404109; IPI with TAP46 PMID:24357600; IPI with AT1G13460 PMID:25489022; IPI with OST1 PMID:26175513
- Fes1C: enables, IPI with RCAR1 PMID:32612234
- APC7: enables, IPI with AT1G06590 PMID:20706207; IPI with SAMBA PMID:20706207; IPI with APC6 PMID:20706207; IPI with UVI4 PMID:20706207; 4 more
- XRN4: enables, IPI with LARP1a PMID:24332370; IPI with BRX PMID:32612234; IPI with TOE2 PMID:32612234
- SYP111: enables, IPI with SYP71 PMID:23515225
- AT1G31720: enables, IPI with CRK19 PMID:26930070
- MED22B: enables, IPI with AT3G01435 PMID:30793213
- IAA10 (indoleacetic acid-induced protein 10): enables, IPI with IAA16 PMID:21734647; IPI with IAA18 PMID:21734647; IPI with IAA19 PMID:21734647; IPI with ATAUX2-11 PMID:21734647; 79 more
- TNO1: enables, IPI with SYP41 PMID:21521696; IPI with SYP41 PMID:31009161; IPI with WPP2 PMID:40038456; IPI with WPP1 PMID:40038456
- AT3G44370: enables, IPI with cox2 PMID:30487140
- AT4G33980: enables, IPI with COP1 PMID:32769132; IPI with HY5 PMID:32769132
- AT1G13190: enables, IPI with AT4G25550, AT5G55670 PMID:41066534
- MPK12: enables, IPI with IBR5 PMID:19000167; IPI with MEK1 PMID:19000167; IPI with MKK6 PMID:19000167; IPI with MKK9 PMID:19000167; 3 more
- RGLG3 (Copine (Calcium-dependent phospholipid-binding protein) family): enables, IPI with IDD1 PMID:25035403; IPI with IDD2 PMID:25035403; IPI with GLB3 PMID:27497447; IPI with UBC30 PMID:27497447; 1 more
- TOC132: enables, IPI with AT2G26500 PMID:24736607; IPI with PTAC4 PMID:24736607; IPI with CAB1 PMID:24736607; IPI with RBCS1B PMID:24736607; 56 more
- GBF1: enables, IPI with bZIP16 PMID:18315949; IPI with bZIP68 PMID:18315949; IPI with GIP1 PMID:25387999
- INO: enables, IPI with SPL PMID:15299139; IPI with ERF4 PMID:28650476; IPI with SPL PMID:28650476; IPI with NGA4 PMID:28650476; 13 more
- VOZ2: enables, IPI with PHYB (occurs in cytoplasm) PMID:22904146
- PUB9: enables, IPI with FER PMID:36053485
- AT2G46600 (Calcium-binding EF-hand family protein): enables, IPI with ZWI PMID:14688294; IPI with ZWI PMID:19416847; IPI with CML42 PMID:19720824; IPI with PEN3 PMID:26315018
- CDC48 (cell division cycle 48): enables, IPI with PUX1 PMID:15498773; IPI with SERK1 (occurs in plasma membrane) PMID:15592873; IPI with SERK1 (occurs in plasma membrane) PMID:16473966; IPI with SERK1 (occurs in plasma membrane) PMID:16621602; 10 more
- AT2G16940: enables, IPI with UniProtKB:Q9S709 PMID:32612234
- YAB5: enables, IPI with LUH PMID:19837869; IPI with LUG PMID:19837869
- CR88: enables, IPI with AT4G02450 PMID:20493581; IPI with PTAC4 PMID:23875936
- HTR12: enables, IPI with VIM1 PMID:17242155; IPI with AUR3 PMID:31404279; IPI with SUVH4 PMID:41109507
- CEV1: enables, IPI with CESA6 PMID:17878303; IPI with CSI1 PMID:20616083; IPI with AT1G77460 PMID:24368796; IPI with CSI1 PMID:24368796; 5 more
- AT3G55840: enables, IPI with SNF4 PMID:17028154; IPI with SNF4 PMID:36376753
- AT1G62770: enables, IPI with PME3 PMID:28034952
- AT5G22760: enables, IPI with CHR11, CHR17 PMID:32358072
- AT5G41950: enables, IPI with ATMIN7 PMID:26941089
- DSPTP1: enables, IPI with MPK3 PMID:32612234; IPI with IBR5 PMID:32612234; IPI with AT1G61150 PMID:32612234; IPI with HPY2 PMID:32612234; 5 more
- EMB2777: enables, IPI with NOF1, NUC-L1, AT5G66540 PMID:27792779; IPI with NUC-L2 PMID:27792779; IPI with JMJ14 PMID:27792779; IPI with NOF1 (occurs in nucleus) PMID:27792779; 3 more

Identifier: GO:0005515
Synonyms: protein amino acid binding
Parent terms: is a binding
Child terms with annotated genes: SNARE binding (74); signaling receptor binding (118); calmodulin binding (188); profilin binding (2); cytoskeletal protein binding (357); transcription factor binding (44); phytochrome binding (4); enzyme binding (368); protein domain specific binding (98); clathrin binding (46); cyclin binding (2); GTP-dependent protein binding (3); heat shock protein binding (43); translation initiation factor binding (16); ubiquitin-like protein binding (90); GTPase activating protein binding (1); histone binding (98); identical protein binding (444); proteoglycan binding (1); phosphatidylinositol 3-kinase binding (2); S100 protein binding (1); dynein intermediate chain binding (3); virion binding (1); protein dimerization activity (722); calcium-dependent protein binding (1); protein kinase A binding (5); protein-folding chaperone binding (52); phosphoprotein binding (18); misfolded protein binding (3); translation elongation factor binding (3); preprotein binding (3); cullin family protein binding (28); modification-dependent protein binding (28)
